Organism: Homo sapiens
Source: Probes & Drugs

Targets (18):
- ALDH1A1 (aldehyde dehydrogenase 1 family member A1): biochemical pActivity 5.5
- APEX1 (apurinic/apyrimidinic endodeoxyribonuclease 1): biochemical pActivity 4.55
- ATM (ATM serine/threonine kinase): biochemical pActivity 4.4
- ERAP1 (endoplasmic reticulum aminopeptidase 1): biochemical pActivity 5.31
- GAA (alpha glucosidase): biochemical pActivity 4.45
- GLA (galactosidase alpha): biochemical pActivity 4.45
- IMPA1 (inositol monophosphatase 1): biochemical pActivity 5.0
- KDM4E (lysine demethylase 4E): biochemical pActivity 5.15
- KMT2A (lysine methyltransferase 2A): biochemical pActivity 4.6
- L3MBTL1 (L3MBTL histone methyl-lysine binding protein 1): biochemical pActivity 4.65
- M1AAP: biochemical pActivity 4.31
- MEN1 (menin 1): biochemical pActivity 4.6
- POLB (DNA polymerase beta): biochemical pActivity 5.0
- RECQL (RecQ like helicase): biochemical pActivity 4.45
- RXFP1 (relaxin family peptide receptor 1): biochemical pActivity 4.65
- SMN1 (survival of motor neuron 1, telomeric): biochemical pActivity 7.8
- TDP1 (tyrosyl-DNA phosphodiesterase 1): biochemical pActivity 4.9
- TGR: biochemical pActivity 4.3

Compound: PD227008
